Organism: Drosophila melanogaster
Source: FlyBase signaling pathways

Members (38):
AdamTS-B, aos, CanA1, Cbl, CG33543, ed, edl, Egfrap, Fas2, fipi, Graf, Gug, hppy, kek1, mir-124, mir-279, mir-8, mir-996, Mkp3, Pi3K68D, Pten, Ptp10D, Ptp4E, Ptp61F, Ptpmeg,
pum, PVRAP, RasGAP1, rho-5, RhoGAP5A, sl, Socs36E, Src42A, sty, Sulf1, tay, tum, Vav

Pathway: Negative regulators of egfr signaling pathway (EGFR-N)
Identifier: FBgg0000950
Parent terms: subgroup of Egfr signaling pathway (EGFR-RTK)
